# GO0014033 neural crest cell differentiation

Organism: Mus musculus
Source: miEAA, miRWalk GO mature

microRNAs (9):
- mmu-miR-122-5p
- mmu-miR-15a-5p
- mmu-miR-18a-5p
- mmu-miR-223-3p
- mmu-miR-23b-3p
- mmu-miR-24-3p
- mmu-miR-26a-5p
- mmu-miR-27b-3p
- mmu-miR-324-3p
